# amenorrhea

Organism: Danio rerio
Source: Alliance of Genome Resources disease annotations
Evidence codes: IEA electronic annotation

A female reproductive system disease that is characterized by the absence of menstruation.

Associated genes (1):
- fshb (follicle stimulating hormone subunit beta): implicated via orthology, IEA based on FSHB (Hsa)

Further genes annotated to more specific terms (1):
wnt7aa

Identifier: DOID:13938
Synonyms: absence of menstruation; amenia; postpartum amenorrhea; postpartum amenorrheas; primary amenorrhea
Parent terms: is a female reproductive system disease; is a Menstruation Disturbances
Child terms with annotated genes: Schinzel type phocomelia (1)
